Disease: immunodeficiency 113
Species: Xenopus tropicalis
Database: Alliance of Genome Resources disease annotations
Description: A primary immunodeficiency disease that is characterized by recurrent infections and usually show features of autoimmunity and autoinflammation, such as hemolytic anemia, thrombocytopenia, hepatosplenomegaly, leukocytosis, neutrophilia, and elevated acute phase reactants, and that has material basis in homozygous mutation in the ARPC5 gene on chromosome 1q25.
Identifier: DOID:0051056
Synonyms: IMMUNODEFICIENCY 113 WITH AUTOIMMUNITY AND AUTOINFLAMMATION
Parent terms: is a autosomal recessive disease; is a primary immunodeficiency disease
Evidence codes: IEA electronic annotation

Associated genes (1):
- arpc5 (actin related protein 2/3 complex subunit 5): implicated via orthology, IEA based on ARPC5 (Hsa)
